Organism: Bos taurus
Source: Gene Ontology annotations
Aspect: molecular function
Evidence codes: IBA biological aspect of ancestor; IEA electronic annotation

Genes annotated directly (2):
- ALDH1L1: enables, IEA; IBA
- ALDH1L2: enables, IEA

GO term: formyltetrahydrofolate dehydrogenase activity
Catalysis of the reaction: 10-formyltetrahydrofolate + H2O + NADP+ = (6S)-5,6,7,8-tetrahydrofolate + CO2 + H+ + NADPH.
Identifier: GO:0016155
Parent terms: is a oxidoreductase activity, acting on the CH-NH group of donors, NAD or NADP as acceptor
